cartilage development
Rattus norvegicus, Gene Ontology annotations

The process whose specific outcome is the progression of a cartilage element over time, from its formation to the mature structure. Cartilage elements are skeletal elements that consist of connective tissue dominated by extracellular matrix containing collagen type II and large amounts of proteoglycan, particularly chondroitin sulfate.

Identifier: GO:0051216
Synonyms: cartilage biogenesis; cartilage biosynthesis; cartilage element development; cartilage formation; cartilage organ development; chondrogenesis
Parent terms: is a animal organ development; part of skeletal system development; part of connective tissue development
Child terms with annotated genes: cartilage condensation (23); chondrocyte differentiation (89); cartilage development involved in endochondral bone morphogenesis (43); bronchus cartilage development (2); trachea cartilage development (8); cartilage morphogenesis (14); chondroblast differentiation (6); articular cartilage development (8)
Aspect: biological process
Evidence codes: IBA biological aspect of ancestor; IEA electronic annotation; IEP expression pattern; IMP mutant phenotype; ISO sequence orthology; ISS sequence or structural similarity; NAS non-traceable author statement; TAS traceable author statement

Genes annotated directly (22):
- Col10a1 (collagen type X alpha 1 chain): involved in, IMP PMID:10853827
- Dspp (dentin sialophosphoprotein): involved in, IEP PMID:20679519
- Sox5 (SRY-box transcription factor 5): acts upstream of or within, ISO | involved in, ISS; ISO
- Msx2 (msh homeobox 2): acts upstream of or within, ISO | involved in, IMP PMID:10332146
- Evc (EvC ciliary complex subunit 1): involved in, IEP PMID:15278943
- Fgfr3 (fibroblast growth factor receptor 3): acts upstream of or within, ISO | involved in, IEA
- Shox2 (SHOX homeobox 2): involved in, IEA
- Ddrgk1 (DDRGK domain containing 1): involved in, IBA; IEA; ISO
- Esrra (estrogen related receptor, alpha): involved in, IMP PMID:17170100
- Col11a2 (collagen type XI alpha 2 chain): involved in, IBA; IEA; ISO
- Lum (lumican): involved in, IEP PMID:19746167
- Ihh (Indian hedgehog signaling molecule): acts upstream of or within, ISO | involved in, ISO
- Msx1 (msh homeobox 1): involved in, IMP PMID:10332146
- Uncx (UNC homeobox): involved in, IEA
- Tyms (thymidylate synthetase): involved in, IEP PMID:3471366
- Sox9 (SRY-box transcription factor 9): acts upstream of or within, ISO | involved in, TAS PMID:11514554; IEP PMID:15512770; NAS PMID:19828133; ISS; 2 more
- Col2a1 (collagen type II alpha 1 chain): acts upstream of or within, ISO | involved in, IEP PMID:9822201
- Zbtb16 (zinc finger and BTB domain containing 16): involved in, ISS; IEA; ISO
- Hoxa3 (homeobox A3): acts upstream of or within, ISO | involved in, IEA
- Acan (aggrecan): involved in, IEA
- Timp1 (TIMP metallopeptidase inhibitor 1): involved in, IEP PMID:16208432
- Sox6 (SRY-box transcription factor 6): acts upstream of or within, ISO | involved in, ISS; ISO

Genes annotated directly: involved in, ISS; ISO (6):
- Creb3l2 (cAMP responsive element binding protein 3-like 2)
- Ctdspl2 (CTD small phosphatase like 2)
- Hes5 (hes family bHLH transcription factor 5)
- Hyal1 (hyaluronidase 1)
- Hyal2 (hyaluronidase 2)
- Sulf1 (sulfatase 1)

Genes annotated directly: involved in, ISO (11):
- Gata3 (GATA binding protein 3)
- Npr2 (natriuretic peptide receptor 2)
- Tgfbr2 (transforming growth factor, beta receptor 2)
- Adgrg6 (adhesion G protein-coupled receptor G6)
- Hyal3 (hyaluronidase 3)
- Nfia (nuclear factor I/A)
- Itgb8 (integrin subunit beta 8)
- Enpp1 (ectonucleotide pyrophosphatase/phosphodiesterase 1)
- Nr5a2 (nuclear receptor subfamily 5, group A, member 2)
- Cd44 (CD44 molecule)
- Col3a1 (collagen type III alpha 1 chain)

Genes annotated directly: acts upstream of or within, ISO (40):
- Atp7a (ATPase copper transporting alpha)
- Bbs1 (Bardet-Biedl syndrome 1)
- Bbs2 (Bardet-Biedl syndrome 2)
- Bmpr1a (bone morphogenetic protein receptor type 1A)
- Cfh (complement factor H)
- Chst11 (carbohydrate sulfotransferase 11)
- Chsy1 (chondroitin sulfate synthase 1)
- Col11a1 (collagen type XI alpha 1 chain)
- Col6a1 (collagen type VI alpha 1 chain)
- Col9a1 (collagen type IX alpha 1 chain)
- Comp (cartilage oligomeric matrix protein)
- Cr2 (complement C3d receptor 2)
- Csgalnact1 (chondroitin sulfate N-acetylgalactosaminyltransferase 1)
- Dicer1 (dicer 1 ribonuclease III)
- Dlx2 (distal-less homeobox 2)
- Edn1 (endothelin 1)
- Errfi1 (ERBB receptor feedback inhibitor 1)
- Fbxw4 (F-box and WD repeat domain containing 4)
- Fosl2 (FOS like 2, AP-1 transcription factor subunit)
- Gnas (GNAS complex locus)
- Hif1a (hypoxia inducible factor 1 subunit alpha)
- Hoxb3 (homeo box B3)
- Hoxc4 (homeo box C4)
- Hoxd3 (homeo box D3)
- Ift80 (intraflagellar transport 80)
- Mapk3 (mitogen activated protein kinase 3)
- Matn3 (matrilin 3)
- Mir140 (microRNA 140)
- Mkks (MKKS centrosomal shuttling protein)
- Pax7 (paired box 7)
- Pitx1 (paired-like homeodomain 1)
- Prrx1 (paired related homeobox 1)
- Prrx2 (paired related homeobox 2)
- Satb2 (SATB homeobox 2)
- Sfrp2 (secreted frizzled-related protein 2)
- Smad1 (SMAD family member 1)
- Smad5 (SMAD family member 5)
- Smad9 (SMAD family member 9)
- Smpd3 (sphingomyelin phosphodiesterase 3)
- Zeb1 (zinc finger E-box binding homeobox 1)

Genes annotated directly: involved in, IEA; ISO (7):
- Il17f (interleukin 17F)
- Nfatc2 (nuclear factor of activated T-cells 2)
- Pkd1 (polycystin 1, transient receptor potential channel interacting)
- Snorc (secondary ossification center associated regulator of chondrocyte maturation)
- Sulf2 (sulfatase 2)
- Trip11 (thyroid hormone receptor interactor 11)
- Wnt7a (Wnt family member 7A)

Further genes annotated to more specific terms (104):
Barx2, Mycn, Slc26a2, Gusb, Ecm1, Fgf18, Rb1, Bpnt2, Bmpr1b, Poc1a, Col27a1, Cbs, Scx, Mmp13, Tlr4, Pth1r, Gdf5, Tgfb1, Mia3, Epyc, Fgf2, Prkca, Mustn1, Ext1, Matn1,
Osr2, Runx2, Rara, Adamts7, Mef2d, Otor, Ccn3, Gpld1, Adamts17, Zmpste24, Ccn1, Agrn, Tgfb2, Atf2, Snx19, Mef2c, Pbxip1, Runx1, Rspo2, Wnt5b, Srf, Rarg, Fgfr1, Cst5, Tgfbi,
Nfib, Gli2, Hmga2, Trpv4, Wnt10b, Ghr, Scube2, Adamts12, Tsku, Arid5a, Slc39a14, Trps1, Axin2, Serpinh1, Chad, Sik3, Wnt7b, Mex3c, Bmp2, Hspg2, Bgn, Hoxa11, Galnt3, Thra, Osr1,
Bmpr2, Runx3, Fgf6, Mapk14, Nppc, Ccn2, Myf5, Hand1, Dll4, Thbs1, Six2, Hoxa5, Rarb, Hand2, Fgf4, Lrp6, Stc1, Ror2, Thbs3, Snai1, Wnt2b, Cer1, Fgf9, Col1a1, Eif2ak3,
Hoxd11, Bmp4, Optc, Snai2
